Organism: Canis lupus familiaris
Source: Gene Ontology annotations
Aspect: biological process
Evidence codes: IEA electronic annotation

Genes annotated directly (1):
- NMRK1 (nicotinamide riboside kinase 1): involved in, IEA

Further genes annotated to more specific terms (129):
LOC481849, A0A8I3MNX6, HKDC1, PLPBP, NADSYN1, A0A8I3ML02, LOC119877479, SLC25A51, A0A8I3PZE8, PGD, ALDOA, ENO3, LOC102154094, PARP14, PNPO, ALDH1L2, A0A8I3MN01, TKT, RPIA, LOC106560188, SLC25A18, A0A8I3N5H2, PKLR, NUDT17, PDXK,
AFMID, A0A8I3S6B4, SLC25A11, A0A8I3P4M1, ASPDH, A0A8I3N362, MDH1B, NMNAT3, GAPDHS, IDH2, PFKP, A0A8I3N1E7, A0A8I3PHH5, QPRT, PDXP, ALPL, A0A8I3QBL2, PFKM, LOC102151775, ADPGK, A0A8I3NC10, NADK, HAAO, ENO4, ENO1,
ALDOC, GAPDH, SLC25A13, A0A8I3P8C1, NOCT, A0A8I3QPR4, NAXD, A0A8I3N486, A0A8I3RTT0, HK3, IDO2, LOC100688969, NNMT, PKM, PC, UCP2, A0A8I3P3Q2, GOT1, NUDT12, ACO1, KMO, PRPS2, LOC106558049, PGK2, VCP,
A0A8I3P771, FMO2, A0A8I3MEA4, ENO2, PFKL, A0A8I3P8S6, A0A8I3S9R2, SLC25A12, A0A8I3PH64, A0A8I3NSX3, ALDOB, RPE, SHPK, A0A8I3S0H7, PGAM2, SLC25A22, A0A8I3P6L0, TPI1, TALDO1, LOC477441, NMNAT1, A0A8I3P2H8, A0A8I3S562, LOC100683724, A0A8I3RUK5,
H6PD, NNT, NAMPT, GPI, BPGM, A0A8I3NQC7, IDO1, PGLS, SARM1, GPD2, HK2, IDH1, NAXE, PGK1, NMNAT2, LOC106558132, KYNU, A0A8I3N6A4, A0A8I3PS87, NAPRT, A0A8I3Q7R7, HK1, GCK, PGAM1, NADK2,
RBKS, A0A8I3NBV4, G6PD, PNP

GO term: pyridine-containing compound metabolic process
The chemical reactions and pathways involving a pyridine-containing compound, i.e. any compound that contains pyridine or a formal derivative thereof.
Identifier: GO:0072524
Synonyms: pyridine and derivative metabolic process; pyridine-containing compound metabolism
Parent terms: is a metabolic process
Child terms with annotated genes: nicotinamide metabolic process (1); vitamin B6 metabolic process (6); nicotinamide nucleotide metabolic process (123); quinolinate metabolic process (4); pyridine nucleoside metabolic process (1); pyridine-containing compound biosynthetic process (19); pyridine-containing compound catabolic process (77)
